Set: nuclear chromosome, telomeric region
Species: Homo sapiens
Database: Harmonizome dataset GO Cellular Component Annotations
Description: The terminal region of a linear chromosome in the nucleus that includes the telomeric DNA repeats and associated proteins. (Gene Ontology, GO_0000784)
Link: http://amigo.geneontology.org/amigo/term/GO:0000784
Set type: cellular component
Association: gene-cellular component associations from curated gene annotations
Measurement: association by literature curation

Genes (18):
- ZSCAN4 (zinc finger and SCAN domain containing 4)
- TERF2IP (TERF2 interacting protein)
- SUN2 (Sad1 and UNC84 domain containing 2)
- TNKS2 (tankyrase 2)
- RAD50 (RAD50 double strand break repair protein)
- NBN (nibrin)
- XRCC5 (X-ray repair cross complementing 5)
- ERCC1 (ERCC excision repair 1, endonuclease non-catalytic subunit)
- TERF1 (telomeric repeat binding factor 1)
- TNKS (tankyrase)
- TEN1 (TEN1 subunit of CST complex)
- PURA (purine rich element binding protein A)
- SLX4 (SLX4 structure-specific endonuclease subunit)
- TERF2 (telomeric repeat binding factor 2)
- ERCC4 (ERCC excision repair 4, endonuclease catalytic subunit)
- PIF1 (PIF1 5'-to-3' DNA helicase)
- STN1 (STN1 subunit of CST complex)
- CTC1 (CST telomere replication complex component 1)
